Organism: Homo sapiens
Source: miEAA, SM2miR mature

microRNAs (1):
hsa-miR-153-3p

microRNA set: paraquat
